microRNA set: Liver Cirrhosis
Species: Homo sapiens
Database: miEAA, HMDD precursor

microRNAs (46):
hsa-mir-122, hsa-mir-29b-2, hsa-mir-199a-2, hsa-mir-23a, hsa-mir-221, hsa-mir-99a, hsa-mir-23b, hsa-mir-181b-2, hsa-mir-181b-1, hsa-mir-21, hsa-mir-195, hsa-mir-513a-2, hsa-mir-370, hsa-mir-224, hsa-mir-22, hsa-mir-18a, hsa-mir-506, hsa-let-7a-5p, hsa-mir-106b, hsa-mir-217, hsa-mir-126, hsa-mir-378a, hsa-mir-200b, hsa-mir-29a, hsa-mir-96,
hsa-mir-203a, hsa-mir-155, hsa-mir-29b-1, hsa-mir-571, hsa-mir-513c, hsa-mir-133a-2, hsa-mir-181a-2, hsa-mir-200a, hsa-mir-513a-1, hsa-mir-34a, hsa-mir-29c, hsa-mir-196a-2, hsa-mir-873, hsa-mir-185, hsa-mir-146a, hsa-mir-214, hsa-mir-199a-1, hsa-mir-133a-1, hsa-mir-513b, hsa-mir-652, hsa-mir-222
